Relations of Homo sapiens ZNF48 in MSigDB transcription factor motif sets, through Pathway Commons

ZNF48 has its expression controlled by ELK1; LEF1; MTF1; SP1.